metabolite repair
Escherichia coli K-12, Gene Ontology annotations

A cellular process that, through single- or multi-step enzymatic reactions, repairs useless or toxic endogenous compounds, formed as by-products of primary metabolism, by converting them into useful metabolites.

Identifier: GO:0110051
Parent terms: is a metabolic process
Child terms with annotated genes: toxic metabolite repair (1)
Aspect: biological process
Evidence codes: IBA biological aspect of ancestor; IDA direct assay

Genes annotated directly (1):
- nnr (NAD(P)HX epimerase/NAD(P)HX dehydratase): acts upstream of or within, IDA PMID:21994945 | involved in, IBA

Further genes annotated to more specific terms (1):
- mtn (5'-methylthioadenosine/S-adenosylhomocysteine nucleosidase)
